GO term: 8-hydroxy-2'-deoxyguanosine DNA binding
Species: Sus scrofa
Database: Gene Ontology annotations
Description: Binding to 8-hydroxy-2'-deoxyguanosine an oxidized purine residue found in damaged DNA.
Identifier: GO:1905773
Parent terms: is a oxidized purine DNA binding
Aspect: molecular function
Evidence codes: IEA electronic annotation

Genes annotated directly (3):
- BLM (BLM RecQ like helicase): enables, IEA
- POT1 (protection of telomeres 1): enables, IEA
- WRN (WRN RecQ like helicase): enables, IEA
